Organism: Mus musculus
Source: CellMarker 2.0
Tissue: Ventromedial hypothalamus (VMHvl)
Condition: normal

Marker genes (1):
- Cldn5 (claudin 5): experiment (PMID 31626771)

Cell type: Endothelial cell, Ventromedial hypothalamus (VMHvl)
Cell Ontology: CL:0000115
Papers: Multimodal Analysis of Cell Types in a Hypothalamic Node Controlling Social Behavior. Cell 2019 (PMID 31626771)
